# very-long-chain enoyl-CoA reductase activity

Organism: Saccharomyces cerevisiae S288C
Source: Gene Ontology annotations
Aspect: molecular function
Evidence codes: EXP inferred from experiment; IBA biological aspect of ancestor; IEA electronic annotation; RCA reviewed computational analysis

Catalysis of the reaction: a very-long-chain 2,3-saturated fatty acyl-CoA + NADP+ = a very-long-chain (2E)-enoyl-CoA + H+ + NADPH. This reaction is the fourth (reduction) step of the four-step fatty acid elongation cycle in the endoplasmic reticulum that extends fatty acids of C-16 or longer with an additional 2-C unit.

Genes annotated directly (1):
- TSC13 (trans-2-enoyl-CoA reductase (NADPH) TSC13): enables, EXP PMID:11113186; IEA; IBA; RCA (part of very long-chain fatty acid biosynthetic process; occurs in cytosol; has input hydron; has input NADPH(4-); has output long-chain fatty acyl-CoA)

Identifier: GO:0102758
Parent terms: is a oxidoreductase activity, acting on the CH-CH group of donors, NAD or NADP as acceptor
